SKIL
Homo sapiens, Enrichr library Enrichr Submissions TF-Gene Coocurrence

Set type: genes that most often occur with a transcription factor in gene lists submitted by users
Resource: http://amp.pharm.mssm.edu/Enrichr

Genes (299):
ABCA1 ACTB ACTN1 ADAMTS1 ADM AHNAK AHR AKAP12 ALCAM ANXA1 ANXA2 ANXA3 APP ARID5B ARL4C ARL5B ARRDC3 ATF3 ATP1B1 ATP2B1 AURKB BACH1 BASP1 BCL2L11 BCL3
BCL6 BHLHE40 BIRC3 BMPR2 BTG1 BTG2 CA2 CALD1 CAV1 CCL2 CCN1 CCN2 CCND1 CCND2 CCNL1 CD44 CD83 CD9 CDK6 CDKN1A CEBPB CELSR1 CEMIP2 CFLAR CHEK2
CITED2 CLIC4 CLU COL1A1 COLEC11 CPEB4 CRIM1 CSRNP1 CTDSP2 CTNNB1 CXCL10 CXCR4 CYP1B1 DDIT4 DDR2 DDX3X DHRS3 DLC1 DPYSL2 DST DUSP1 DUSP10 DUSP4 DUSP5 DUSP6
EFNA2 EFNB2 EGR1 EGR2 EIF1 ELL2 EMP1 ENC1 EPAS1 ERRFI1 ETS1 ETS2 ETV5 EZR F3 FEM1C FLNB FN1 FNDC3B FOS FOSB FOSL2 FOXO1 FOXO3 FOXP1
FTH1 GADD45A GADD45B GADD45G GBP2 GDF15 GJA1 GLUL HBEGF HECA HERPUD1 HES1 HHAT HIF1A HIVEP2 HMOX1 HNRNPU HOOK1 HOOK2 HOOK3 HSP90AA1 HSPA5 HSPB1 ICAM1 ID1
ID2 ID3 IER2 IER3 IER5 IFRD1 IGF1R IGFBP3 IL1B IL6ST INHBA INSIG1 IRF1 IRF2BP2 IRS2 ITGA5 ITGA6 ITGAV ITGB1 ITM2C IVNS1ABP JAG1 JMJD1C JUN JUNB
JUND KDM6B KDM7A KLF10 KLF2 KLF4 KLF6 KLF7 KLF9 KLHL24 LCOR LDHA LDLR LGALS3 LITAF LMNA LPP LRIG1 LRRFIP1 MAFB MAFF MAP3K1 MAP3K8 MARCKS MARCKSL1
MBNL1 MCL1 MDM2 MEF2A MEF2C MT2A MXD1 MYC MYH9 MYO10 NABP1 NAMPT NCOA3 NDRG1 NEDD4L NEDD9 NFAT5 NFIB NFIL3 NFKB1 NFKBIA NFKBIZ NOCT NR3C1 NR4A1
NR4A2 NR4A3 NRIP1 NRP1 PDE4B PDPK1 PFKFB3 PHLDA1 PIK3R1 PIM1 PKN1 PLAUR PLK2 PLK3 PLOD2 PLPP3 PMAIP1 PMEPA1 PNRC1 POLR1G PPP1R15A PRDM1 PRKCSH PRNP PRSS23
PTEN PTGS2 PTP4A1 PTP4A3 PTPN12 PXDN REL RGS2 RHOB RND3 RUNX1 SAT1 SDC4 SELENOP SERPINB8 SERPINE1 SERPINE2 SGK1 SIK1 SLC20A1 SLC2A1 SLC2A3 SLC38A2 SLC7A11 SLC7A5
SMAD3 SMAD7 SMIM29 SOCS3 SOX4 SPARC SPP1 SPRY2 SQSTM1 SRCAP STAT1 STAT3 STK17B SULF2 TBL1XR1 TCF4 TES TFRC TGFBI TGFBR1 TGFBR2 TGIF1 TGM2 THBS1 TIMP3
TINAGL1 TIPARP TNFAIP3 TNFRSF12A TPM1 TPM4 TRAF3 TRIB1 TSC22D1 TSC22D2 TSC22D3 TXNIP UGCG VCAN VEGFA VIM WSB1 XBP1 YWHAZ ZEB2 ZFP36 ZFP36L1 ZFP36L2 ZSWIM6
